# resistance to chemicals: decreased (vanillin)

Organism: Saccharomyces cerevisiae S288C
Source: Saccharomyces Genome Database phenotype annotations

Genes whose perturbation gives this phenotype (16):
- VTC4 (Vtc4p): null, classical genetics, vanillin sensitive PMID:36528179
- PHO87 (SPX domain-containing inorganic phosphate transporter): null, classical genetics, vanillin sensitive PMID:36528179
- SIW14 (putative tyrosine protein phosphatase SIW14): null, classical genetics, vanillin sensitive PMID:36528179
- WTM2 (transcriptional modulator): null, classical genetics, growth retarded on vanillin-containing plates; identified as a non-synonymous SNP-continuing gene in PMID:32729986
- SAP1 (putative AAA family ATPase SAP1): overexpression, classical genetics PMID:40624440
- GCY1 (glycerol 2-dehydrogenase (NADP(+)) GCY1): null, classical genetics, growth retarded on vanillin-containing plates; identified as a non-synonymous SNP-continuing gene in PMID:32729986
- MSN1 (Msn1p): null, classical genetics, growth retarded on vanillin-containing plates; identified as a non-synonymous SNP-continuing gene in PMID:32729986
- VTC2 (vacuolar transporter chaperone): null, classical genetics, vanillin sensitive PMID:36528179
- PHO80 (Pho80p): null, classical genetics, vanillin sensitive PMID:36528179
- KCS1 (inositol polyphosphate kinase KCS1): null, classical genetics, vanillin sensitive PMID:36528179
- PHO85 (cyclin-dependent serine/threonine-protein kinase PHO85): null, classical genetics, vanillin sensitive PMID:36528179
- VTC1 (Vtc1p): null, classical genetics, vanillin sensitive PMID:36528179
- PPN2 (putative serine/threonine-protein phosphatase): null, classical genetics, vanillin sensitive PMID:36528179
- MBF1 (multiprotein-bridging factor 1): null, classical genetics, growth retarded on vanillin-containing plates; identified as a non-synonymous SNP-continuing gene in PMID:32729986
- BDH2 (putative dehydrogenase BDH2): null, systematic mutation set PMID:27458450
- PPM1 (leucine carboxy methyltransferase): null, classical genetics, vanillin sensitive PMID:36528179

Parent terms: is a resistance to chemicals: decreased
